ZBTB37 (zinc finger and BTB domain containing 37)
Homo sapiens, ChEA3 tissue library, lymphatic

Content: genes co-expressed with the factor in samples of this tissue

Co-expressed genes (300):
NUFIP2, SPG11, BRWD1, VPS13D, USP34, DMXL1, ZNF621, RALGAPA1, DOP1A, MGA, VPS13C, SMG1, SMCHD1, ZNF780A, ATM, BIRC6, CCNJP2, VPS13B, SHISA9, CHD6, RNF169, PURA, SCAF11, ADGB, UBR5,
ZBTB41, ERVW-1, POU2F1, CFAP69, TIGD1, ZC3H11D, SRD5A1, ASH1L, FRK, FRYL, RPAP2, CARF, ATG2B, RICTOR, ZNF623, NOPCHAP1, CDK13, INTU, RP11-174F8.1, ALG10B, ZNF33BP1, NKTR, NDUFB4P6, CLN5, ARFGEF1,
ZNF780B, RP11-568G11.4, MYCBP2, SLC4A7, HELB, MIPOL1, SZT2, POTEC, NSD1, AC026348.1, TRRAP, TNKS2, ZNF493, ZNF670-ZNF695, UBN2, CYB5R5, ZNF678, B4GALNT2, APPL2, DDX17, MPV17L, MKLN1, RP11-1264N5.1, ZNF510, VWA8,
ATP7A, DGKE, MALT1, MTX3, RALGAPB, STK33, RANBP2, ZNF587, TAS2R3, ZZEF1, DICER1, WASH5P, ATP5F1AP10, AFF4, SECISBP2L, RP1-315G1.1, DCAF16, MDN1, ATR, TRAPPC10, SCAF8, RBM33, SON, USP9Y, PHC3,
RP11-124L9.2, BNIP3P8, ZNF471, PTAR1, CEP350, ATP9B, CAPN7, TUT7, KANSL1, ERBIN, RP11-274B21.1, EPM2AIP1, ATP11B, PCDHA4, TTC12, BDP1, CEP295, FAN1, SFT2D2, TMC2, RELCH, MON2, NBPF19, XPO4, TP53INP1,
CEP97, TTC34, AC139103.1, BNIP3P26, TNRC6B, NAA25, ARID1B, ZNF37BP, GADL1, OR52I1, CCDC125, ATOSA, AP1G1, FAM241A, SMG1P3, EFHC1, MED13, KDM5A, CHRNG, ZNF248, ZNF441, AHCTF1, ANAPC1, ZNF800, TXLNGY,
SNX18P1Y, FBXO15, UNKL, ACOT11, DHX36, CFLAR, DENND1B, ZNF91, BPTF, BLOC1S6, UBXN7, CHD8, MBD5, VCPIP1, CDY4P, NIN, NF1, PCNX1, ATXN1, ZNF264, AL023806.1, ANKHD1, N4BP2L2, CDC42EP3P1, MFN1,
DDX6, TTC14, ZNF507, AP000769.1, VPS13A, BRWD3, DOP1B, FSIP2, TIMM9P2, CLASP2, BTAF1, ZNF417, ICE1, XRN1, SLC35E2B, KRIT1, TCF20, CREBZF, OGT, LIG3, UBE3A, SNX13, ZC3H11A, CELF1, RALGPS1,
PURB, MKRN2OS, UBR4, TEX35, ALMS1, TTC3, CCDC169, CDK19, SMC5, TUT4, AF224669.3, KPNA5, ZDHHC15, MPHOSPH9, ELK4, DOCK11, NXNL2, MTCO3P39, DENND4A, SCAND3P1, ANGEL2, TRIM66, ZFC3H1, MTMR3, MYLK3,
LPIN1, RIMBP3, BNIP3P25, FAM120C, ZNF814, MAP3K2, CHD9, BLTP1, FBXW7, DPY19L3, TBC1D32, SPTLC3, ALPK1, MYSM1, SETX, USP45, LRRC37A4P, ZKSCAN1, SMAD4, ESCO1, ARF1P2, ZNF37A, INTS2, CHD2, SP3,
MAB21L3, TSC1, CCDC30, CTD-2245F17.3, LCLAT1, PRP4K, NRDE2, CCDC186, OR11A1, MLH3, MARCHF1, DBT, KMT2D, ZFP14, ARHGAP5, UBE2V2P4, ZNF585B, ZBTB25, TRPM7, RP11-673D15.7, RP3-521E19.3, PSME4, AC003989.4, UHMK1, PHIP,
HTT, ZSCAN30, ZNF440, TAS2R30, ANKRD61, SETDB2, LRIG2, RP11-477E3.2, ASXL2, ZXDC, TMEM182, AL354822.1, RP11-484L7.2, RCOR3, ITSN2, RP11-39E3.4, LRBA, ACAP2, EPPIN, MSL2, ZNF233, ARAP2, TPRXL, ADAM32, TRAPPC3L
